Atg12 activating enzyme activity
Aspergillus nidulans FGSC A4, Gene Ontology annotations

Catalysis of the activation of the small ubiquitin-related modifier APG12, through the formation of an ATP-dependent high-energy thiolester bond.

Identifier: GO:0019778
Parent terms: is a ubiquitin-like modifier activating enzyme activity
Aspect: molecular function
Evidence codes: IBA biological aspect of ancestor

Genes annotated directly (1):
- atg7: enables, IBA
